# response to aluminum ion (GO:0010044)

Organism: Rattus norvegicus
Source: miEAA, GO Annotations indirect mature

microRNAs (4):
rno-miR-1-3p, rno-miR-15b-5p, rno-miR-34a-5p, rno-miR-16-5p
